# HMG20B (high mobility group 20B)

Organism: Homo sapiens
Source: ChEA3 tissue library, brain
Content: genes co-expressed with the factor in samples of this tissue

Co-expressed genes (300):
PFN1, SLC4A2, PTBP1, P4HB, LMNB2, SHC1, TAGLN2, CD151, NIBAN2, ACTN4, PPP1R14B, HDGF, RPL8, SEC61A1, GNAI2, PIEZO1, GANAB, EEF1D, FKBP10, TRAPPC2P3, GRN, EIF5A, SZRD1, CALR, RHOC,
TRIM28, TLN1, HMGA1, WDR1, SURF4, FLNA, SCRIB, GJD3, PDIA4, EIF4G1, GNB2, PRKCSH, DAG1, S100A16, KDELR1, ERF, RAVER1, MSN, HNRNPUL1, CAPN2, PDLIM7, YBX1, SH3GL1, SERPINH1, PLIN3,
ARPC1B, FSCN1, S100A11, RALY, MYO1C, TPM4, CAVIN1, GALNT2, TGFB1, TUBB6, EIF3B, VIM, CD99, KHSRP, IGFBP2, CFL1, PXN, EIF4A1, SEPTIN9, AGRN, AKT1, MYOF, FLNC, ARHGDIA, SBNO2,
LGALS1, CD276, MRC2, RPS3AP9, LRP5, CTB-60B18.22, HDLBP, ACTN1, ZYX, TCIRG1, MIF, COPE, LRP10, GIPC1, FLII, FADS2, NCLN, DYNC2I2, EFEMP2, APH1A, MYH9, PDIA3, TNFRSF12A, TMED9, LAMP1,
RPS2P5, MFGE8, MGAT4B, RPL29, LMF2, TKT, LAMB2, LRRC59, TSPO, IRAK1, BMP1, PTK7, DAP, ITPR3, SLC25A39, VCP, SLC75A1, PPP4C, PABPC1, ECE1, G6PD, TSPAN4, MMP14, POLD1, LOXL2,
CHPF2, MTA2, CCND1, CAVIN3, NOTCH3, SLC39A1, PPDPF, GPX1, PLP2, RPL28, CERS2, TAX1BP3, PLXNB2, MCL1, ITGA3, MAN2B1, RPL19, EHBP1L1, COL4A2, VARS1, SCARF2, KCNN4, FUS, COL6A2, PLOD1,
ITGB1, LOXL1, YKT6, CNOT12, EHD2, KIRREL1, UBE2S, RRBP1, INPPL1, PRMT1, SF3A2, PPIB, LMAN2, CHPF, FXYD5, SYDE1, AC234582.1, CYBA, TCF3, EMP3, NDST1, PKN1, PTTG1IP, KDELR2, TNFRSF1A,
SLC2A4RG, TUBB4B, PKP3, RHOD, SLC25A1, SRM, MAPKAPK2, SELENON, DDR1, PERM1, S100A6, KRT7, LASP1, EEF2, SMTN, CNN2, STEAP3, PXDN, CORO1B, SND1, CDC37, MAZ, SLC38A10, SDF4, PLEKHG4,
LAMA5, ATAD3A, RPS9, TP53I13, SLC35B2, COPZ2, CGB7, NT5DC2, TXNDC5, SIGMAR1, CD63, IGFBP6, CKAP4, MOGS, ADAMTSL1, PYCR1, DRAP1, PPP1CA, DNM2, HLA-C, RAB1B, NECTIN2, RCN1, DDOST, SLC1A5,
RPL35, MYDGF, RPN1, ADRM1, NOTCH1, SLC39A7, S100A10, TACC3, FOXL1, JUP, CTAGE8, RPS15, SLC52A2, COL18A1, PLOD3, PLTP, EIF3G, XXBAC-BPG246D15.9, HNRNPAB, ILF3, CYC1, SNRPB, NES, RPL23AP42, H1-10,
RPLP2, CDC42EP1, ADAM15, MMP2, HSPG2, RPLP0, U2AF2, CDKN2A, RPL18A, ITGA5, DBN1, MARVELD1, FOSL1, PTPRF, BSG, COL5A1, MYL9, IGFBP7, SF3B4, YAP1, DCAF15, TRIP10, FLNB, SLC7A5, RPS16,
RPL10A, MLEC, TPD52L2, SLC12A4, TRAF7, MT2A, LLGL1, MDK, PKM, SLC16A3, GPAA1, TMEM214, PPAN-P2RY11, MBD3, SQOR, LAMB1, PLAU, HM13, RP11-485C11.1, LMNB1, PLEC, CRACR2B, RIC8A, ADGRE5, DAPK3
